# regulation of actin filament depolymerization

Organism: Rattus norvegicus
Source: Gene Ontology annotations
Aspect: biological process
Evidence codes: IEA electronic annotation; ISO sequence orthology

Any process that modulates the frequency, rate or extent of the disassembly of actin filaments by the removal of actin monomers from a filament.

Genes annotated directly (2):
- Wdr1 (WD repeat domain 1): involved in, IEA; ISO
- Sh3bp1 (SH3-domain binding protein 1): involved in, ISO

Further genes annotated to more specific terms (48):
4933400A11Rik, Actn2, Add1, Add2, Add3, Arpc2, Avil, Capg, Capza1, Capza2, Capza3, Capzb, Carmil1, Carmil2, Cfl1, Cfl2, Cracd, Dstn, Eps8, F2rl1, Flii, Gsn, Lima1, Lmod1, Lmod2,
Lmod3, Mtpn, Pdxp, Pik3ca, Plek, Plekhh2, Rdx, Scin, Sema5a, Shroom2, Specc1l, Svil, Swap70, Tmod1, Tmod2, Tmod3, Tmod4, Tpm1, Twf1, Twf2, Vil1, Vill, Washc2c

Identifier: GO:0030834
Synonyms: regulation of actin depolymerization
Parent terms: is a regulation of actin polymerization or depolymerization; is a regulation of protein depolymerization
Regulates: regulates actin filament depolymerization
Child terms with annotated genes: negative regulation of actin filament depolymerization (35); positive regulation of actin filament depolymerization (14); regulation of barbed-end actin filament capping (7)
